Organism: Homo sapiens
Source: KEA3, PIPs library
Content: binding partners predicted by PIPs

Interacting proteins (44):
- BCAR1 (BCAR1 scaffold protein, Cas family member)
- BLNK (B cell linker)
- BTK (Bruton tyrosine kinase)
- CBLB (Cbl proto-oncogene B)
- COL5A3 (collagen type V alpha 3 chain)
- CSF1R (colony stimulating factor 1 receptor)
- EFNA1 (ephrin A1)
- EFNA2 (ephrin A2)
- EFNA3 (ephrin A3)
- EFNA4 (ephrin A4)
- EFNA5 (ephrin A5)
- EFNB1 (ephrin B1)
- EFNB2 (ephrin B2)
- EFNB3 (ephrin B3)
- EPHA1 (EPH receptor A1)
- EPHA2 (EPH receptor A2)
- EPHA4 (EPH receptor A4)
- EPHA5 (EPH receptor A5)
- EPHA7 (EPH receptor A7)
- EPHA8 (EPH receptor A8)
- EPHB1 (EPH receptor B1)
- EPHB2 (EPH receptor B2)
- EPHB4 (EPH receptor B4)
- FGR (FGR proto-oncogene, Src family tyrosine kinase)
- FLT1 (fms related receptor tyrosine kinase 1)
- GRAP (GRB2 related adaptor protein)
- JAK2 (Janus kinase 2)
- KIT (KIT proto-oncogene, receptor tyrosine kinase)
- KLK3 (kallikrein related peptidase 3)
- LCP2 (lymphocyte cytosolic protein 2)
- LYN (LYN proto-oncogene, Src family tyrosine kinase)
- NCK2 (NCK adaptor protein 2)
- PDGFRB (platelet derived growth factor receptor beta)
- PRKCE (protein kinase C epsilon)
- PTK2B (protein tyrosine kinase 2 beta)
- PTPRF (protein tyrosine phosphatase receptor type F)
- SH2B3 (SH2B adaptor protein 3)
- SH3BP2 (SH3 domain binding protein 2)
- SLA (Src like adaptor)
- TP73 (tumor protein p73)
- TYK2 (tyrosine kinase 2)
- VAV1 (vav guanine nucleotide exchange factor 1)
- WAS (WASP actin nucleation promoting factor)
- ZAP70 (zeta chain of T cell receptor associated protein kinase 70)

Kinase: EPHB3 (EPH receptor B3)
